Organism: Aspergillus nidulans FGSC A4
Source: Gene Ontology annotations
Aspect: molecular function
Evidence codes: IBA biological aspect of ancestor; IEA electronic annotation

Genes annotated directly (2):
- sconB: enables, IBA; IEA
- tcsB: enables, IEA

Further genes annotated to more specific terms (34):
ANIA_00126, ANIA_01237, ANIA_01479, ANIA_01564, ANIA_01708, ANIA_02363, ANIA_02581, ANIA_03102, ANIA_03214, ANIA_03890, ANIA_04113, ANIA_04365, ANIA_04447, ANIA_04530, ANIA_04818, ANIA_06186, ANIA_06316, ANIA_06728, ANIA_06820, ANIA_07041, ANIA_07554, ANIA_07945, ANIA_09048, ANIA_09092, ANIA_10145,
ANIA_10563, ANIA_10621, ANIA_11038, fphA, msh3, nikA, pkhB, tcsA, ypdA

GO term: molecular sensor activity
Binding to a molecule and eliciting a change in the protein's activity in response to the intracellular level of that molecule.
Identifier: GO:0140299
Synonyms: small molecular sensor activity; small molecule sensing activity
Parent terms: is a molecular function regulator activity
Child terms with annotated genes: phosphorelay sensor kinase activity (16); osmosensor activity (2); oxygen sensor activity (1); DNA damage sensor activity (14); metal ion sensor activity (1); glucose sensor activity (1); stalled ribosome sensor activity (1)
